CDX2 (caudal type homeobox 2)
Homo sapiens, ChEA3 tissue library, adipose

Content: genes co-expressed with the factor in samples of this tissue

Co-expressed genes (300):
KIRREL2, PDIA2, CPB1, CLDN10, CPA2, OLFM4, HPN, AQP12B, PRSS3P5, GUCA1C, CPA1, AQP8, PNLIPRP1, TMEM52, SERPINA4, SERPINI2, RBPJL, AQP12A, REG1CP, PRSS2, TMEM125, SST, SPINK1, REG1A, PNLIPRP2,
SYCN, PRSS3P2, INS, REG1B, REG3G, CTRB2, PRSS1, GP2, CELA3A, CTRB1, CLPS, CTRC, PLA2G1B, CEL, PNLIP, CELA3B, GCG, RP11-331F4.4, CUZD1, CELA2A, AKR7A3, KLK1, AMY2A, CELA2B, BHLHA15,
SLC39A5, GNMT, LEFTY1, CELP, PTF1A, IL22RA1, TMPRSS2, FOXA3, GJB1, KIF12, VTCN1, ALDOB, ARHGDIG, GOLT1A, PPY, CFTR, IAPP, GLS2, OVOL2, GSTA2, BICDL2, SLC30A2, NR0B2, FGL1, CD24,
KCNK16, SERPINA3, PRSS3P1, CASR, FAAH2, G6PC2, PRR15L, CHGA, MNX1, GATM, AMBP, CTRL, DPEP1, RAP1GAP, SFRP5, BSPRY, TRPV6, KRTCAP3, RP11-709P2.1, CLDN3, CRYBA2, CRB3, CAMSAP3, MFSD6L, BRSK2,
RP11-569D9.5, AC068831.17, EPCAM, CFC1, RP11-407N17.3, RP11-468N14.5, RORC, CLDN4, HGD, ALB, SCGB2A1, KDF1, TACSTD2, LLGL2, KCNJ16, ELMO3, LARGE2, FAM3B, CHRM3, EPO, ERICH5, PRSS8, PROM1, CLDN7, TMED11P,
AP1M2, GC, MYLK2, RP11-680E19.2, SERPINA6, ELF3, TM4SF4, FXYD2, RHOV, PRODH2, SMIM22, SPINT1, SPSB4, SLC43A1, SLC35F3, NPHS1, CBLC, PRSS16, NRTN, FGFR3, TECPR1, RBP1, AC243734.1, SLC30A8, RAB25,
SHISAL2B, TPRN, TMED6, UNC5CL, CTNND2, ERO1B, REG3A, ITIH4, REG4, ANKRD22, TRIM50, COMTD1, PAIP2B, WNK2, SCML2P1, GRB7, HABP2, ABCC8, F11, PKHD1, KCNJ11, HNF4G, IMPA2, NPM2, NEURL3,
LAD1, KIF1A, MAT1A, HEYL, SHC2, NKX6-1, CHMP4C, HNF1A, EGF, DEFB1, ERP27, PGGHG, RP11-206P5.2, HEPACAM2, TTR, ENTREP2, INSM1, GGT6, ELAPOR1, SYT6, LSR, RP11-420K14.2, RP11-407P18.1, KRT8, CDH1,
RNF186, UGT2B15, PDX1, TMEM70, ESRP2, C1orf210, DERL3, RFX6, TPST2, XBP1, ESRP1, PCSK1N, SCTR, SERPINB1, TMC4, FA2H, VGF, C10orf120, ARSL, FAM174B, HTR3A, CAMK2N2, SPTBN2, SDHDP1, BNIP5,
CHGB, GPRIN2, RBBP8NL, EDN3, CNKSR1, SLC4A4, CCDC187, RHOXF1P3, RP5-1187M17.10, TMEM163, GATA4, C1orf116, EHF, ENKD1, KSR1, RP11-40A7.2, ZNF98, CCNO, MT1H, SLC44A3, SYTL1, PGBD5, PCP2, MT1G, CRACR2B,
TBC1D30, RIPK4, CHDH, SUSD4, CELF3, SERPINA5, FXYD3, GCGR, A1CF, RASSF7, ZNF710, RHOXF1P1, CCDC110, GPRC5C, CXCL17, ANO9, ACY3, NHSL3, FOXA2, NRG4, SYBU, SOWAHB, RP4-809F18.1, HOMER2, PRSS3,
SDCBP2, DDIT4, SLC38A8, ILDR1, CLDN9, PSMD6, BEX5, HID1, FFAR1, P2RX1, UGT2A3, SPINT2, DUSP26, MAPK8IP1, HOOK1, KCNK5, FBXO2, PLXNA2, UCN3, MST1L, TC2N, PRSS22, SLC38A5, RP6-149D17.1, SLC44A4
